# heme transport

Organism: Saccharomyces cerevisiae S288C
Source: Gene Ontology annotations
Aspect: biological process
Evidence codes: IDA direct assay; IEA electronic annotation; IMP mutant phenotype

The directed movement of heme, any compound of iron complexed in a porphyrin (tetrapyrrole) ring, into, out of or within a cell, or between cells, by means of some agent such as a transporter or pore.

Genes annotated directly (8):
- MGM1 (dynamin-related GTPase MGM1): involved in, IMP PMID:32265272
- TDH3 (glyceraldehyde-3-phosphate dehydrogenase (phosphorylating) TDH3): involved in, IMP PMID:27247412
- AAC3 (ADP/ATP carrier protein AAC3): involved in, IMP PMID:18728780; IEA
- DAP1 (Dap1p): involved in, IDA PMID:41129951
- GEM1 (ERMES complex Ca(2+)-binding regulatory GTPase GEM1): involved in, IMP PMID:32265272
- DNM1 (dynamin-related GTPase DNM1): involved in, IMP PMID:32265272
- AAC1 (ADP/ATP carrier protein AAC1): involved in, IMP PMID:18728780
- PET9 (ADP/ATP carrier protein PET9): involved in, IMP PMID:18728780; IEA

Further genes annotated to more specific terms (1):
PUG1

Identifier: GO:0015886
Synonyms: haem transport
Parent terms: is a nitrogen compound transport; is a iron coordination entity transport
Child terms with annotated genes: heme transmembrane transport (1)
